negative regulation of catalytic activity
Homo sapiens, Gene Ontology annotations

Any process that stops or reduces the activity of an enzyme.

Identifier: GO:0043086
Synonyms: down regulation of enzyme activity; down-regulation of enzyme activity; down-regulation of metalloenzyme activity; downregulation of enzyme activity; negative regulation of enzyme activity
Parent terms: is a negative regulation of molecular function; is a regulation of catalytic activity
Child terms with annotated genes: negative regulation of adenylate cyclase activity (10); negative regulation of protein ADP-ribosylation (2); negative regulation of guanylate cyclase activity (1); negative regulation of kinase activity (72); negative regulation of helicase activity (1); negative regulation of hydrolase activity (36); negative regulation of oxidoreductase activity (5); negative regulation of ubiquitin-protein transferase activity (6); negative regulation of endoribonuclease activity (1); negative regulation of RNA-dependent RNA polymerase activity (1); negative regulation of polynucleotide adenylyltransferase activity (1); negative regulation of glycogen (starch) synthase activity (1)
Aspect: biological process
Evidence codes: IDA direct assay; IMP mutant phenotype; ISS sequence or structural similarity

Genes annotated directly (10):
- APBA3 (amyloid beta precursor protein binding family A member 3): involved in, IDA PMID:19726677
- CAND1 (cullin associated and neddylation dissociated 1): involved in, IDA PMID:12609982
- CCAR2 (cell cycle and apoptosis regulator 2): involved in, IMP PMID:21030595
- NES (nestin): involved in, IDA (has input IDE) PMID:21185309
- NOSIP (nitric oxide synthase interacting protein): involved in, IDA PMID:11149895
- NOTCH1 (notch receptor 1): involved in, ISS
- PARP9 (poly(ADP-ribose) polymerase family member 9): involved in, IDA (has input PARP14) PMID:27796300
- PPP1R12A (protein phosphatase 1 regulatory subunit 12A): involved in, IDA PMID:19245366
- TIMP1 (TIMP metallopeptidase inhibitor 1): involved in, IDA PMID:3903517
- TMBIM1 (transmembrane BAX inhibitor motif containing 1): involved in, ISS (has input UniProtKB:P41245; has input UniProtKB:P33434)

Further genes annotated to more specific terms (134):
ABCE1, VPS25, PLXNB3, AGT, CHMP6, HNRNPU, AKT1S1, CD300A, MT-RNR1, NPPA, DUSP7, MIDN, PTK6, RD3, RASA4, GSKIP, MAD2L1, MMP2, USP17L2, SERPINB13, TARBP2, CORO1C, NOLC1, DNAJA1, CEP43,
PRKN, PDCD4, PPM1E, CEACAM1, DEFB114, SERPINB8, RTRAF, GPRC5A, PRDX5, ADIPOQ, ZFP36, TP53, PAQR3, RCC2, ADARB1, CEP85, THY1, DAPK1, TAF7, ACP4, DBNDD2, SNX6, CDK5RAP1, GNAI2, MYCNOS,
CHP1, SPOCK3, MAST3, TIMP2, ABL1, ITGB1BP1, FETUB, FICD, SH3BP4, GNAT1, NPRL2, PTPN22, KLRK1, BANF1, CCR2, TFAP4, ARL2, CRB2, PRDX3, SRCIN1, STK38, CDKN2A, SOCS5, EIF4A2, SOCS4,
ECM1, OXA1L, PLIN5, GLA, EPPIN, PTPRC, ZFYVE28, GSK3B, GABBR2, TSG101, GRM2, GCKR, DTX3L, SERPINB1, AIDA, PTPN1, XRCC1, RRP1B, URI1, FBXO5, GNAI3, HIPK3, GALR1, AKAP5, EDNRB,
PYCARD, DEPTOR, DAB2IP, GRM3, MAPK8IP1, INCA1, PPIA, MAD2L2, CR1, EPM2A, LRRK2, ARFGEF1, MT3, LTB4R2, GPSM1, ZGPAT, RB1, APC, PKIA, USP44, GADD45A, SFN, ARPP19, YWHAG, ERRFI1,
TMED2, LYN, PTPRJ, LATS2, LATS1, ATP5IF1, RGS14, LRCH1, CDK5RAP3
